rhi (rhino)
Drosophila melanogaster, ChIP-Atlas target genes

Method: ChIP-seq peaks within 1 kb of the transcription start site, averaged over public experiments; at most 1,000 genes are listed

Genes ranked by mean peak score (1000):
ORY, Moe, His3:CG33866, His3:CG33863, His3:CG33860, His3:CG33857, His3:CG33854, His3:CG33851, His3:CG33848, His3:CG33845, His3:CG33842, His3:CG33839, His3:CG33836, His3:CG33833, His3:CG33815, His3:CG33812, His3:CG33809, His3:CG33806, His3:CG33803, His3:CG31613, His4:CG33909, His4:CG33905, His4:CG33903, His4:CG33901, His4:CG33889,
His4:CG33887, His4:CG33885, His4:CG33883, His4:CG31611, His3:CG33830, His3:CG33827, His3:CG33824, His3:CG33821, His3:CG33818, ush, CG33120, CG17321, pnt, Pde8, CG12730, dlg1, CG3091, mtd, CG13046, RhoGDI, CG8004, rn, Atpalpha, Naprt, insb,
CG34386, CG13086, CG1888, Ptp10D, Pdk1, Tlk, rdgA, CG13506, CG43255, CG17698, Liprin-gamma, tex, SK, croc, CG32720, Nlg4, CG5910, dnt, Nost, CG13724, fne, dnc, CG30419, org-1, CG3939,
trc, Cad86C, CG6184, CG6329, Lac, lola, dock, CG3862, CG14448, ara, Trf2, ttm3, CG12057, kcc, pdm3, CG6867, GstS1, CG43711, OtopLa, CG12115, Tab2, mip40, comm, Cyp4g15, His4:CG33899,
His4:CG33897, His4:CG33895, His4:CG33893, His4:CG33891, CG8170, br, omd, flfl, CG32813, CG15236, CG13024, Ptp99A, Syt1, siz, Bx, His4:CG33869, Chsy, CG43693, Stacl, CG30472, CG17786, enc, CG43407, dpr4, CG6470,
Ggt-1, mRpL14, His2B:CG33904, His2B:CG33898, His2B:CG33896, His2B:CG33894, His2B:CG33892, His2B:CG33890, His2B:CG33868, FER, inaE, pnut, CG43051, His2B:CG33910, His2B:CG33902, His2B:CG17949, CG14453, CG14452, CG12546, CG31809, bun, Xrp1, tow, RpL23A, Rtf1,
mgl, nrv1, Indy, CG31522, His2A:CG33808, His4:CG33875, His4:CG33873, His4:CG33871, lilli, His1:CG33813, His1:CG31617, Hsp70Ba, Pkcdelta, His2B:CG33908, His2B:CG33906, His2B:CG33900, His2B:CG33888, His2B:CG33886, His2B:CG33884, His2B:CG33880, His2B:CG33878, His2B:CG33870, mab-21, CG2839, NTPase,
Doc2, heix, CG17328, CG43386, Hs3st-A, His1:CG33864, His1:CG33849, His1:CG33846, His1:CG33843, His1:CG33840, His1:CG33837, Muc30E, CHES-1-like, snu, Osi10b, blot, tal-AA, tal-3A, tal-2A, tal-1A, Ptpmeg2, Hmx, CG1998, TwdlT, CG7330,
Mob2, bbg, trv, Pu, Coop, Pp1-Y1, CG3097, mael, His1:CG33801, RpL24, psq, trol, MESK2, Teh1, simj, His4:CG33881, His4:CG33879, His4:CG33877, CG42674, CG14052, Tob, Sox21a, Tbh, fry, inv,
btsz, Rgk1, CG11961, Lmpt, CG44426, Vha13, Nup58, ap, Pde1c, TAF1C-like, Msp300, MsR2, TfIIFbeta, Ref1, jar, lbl, cv-2, CG9331, Hsp70Ab, Hsp70Aa, jing, CG15878, RpL34b, CG8132, CG34117,
CG5214, fru, wech, ITP, soti, tnc, scaf, Imp, mesh, wupA, RpL7-like, JhI-21, CG34164, shn, CG15765, Vm34Ca, Flad2, CG4629, Serinc, fax, COX7AL2, Lim1, rgn, CG6424, CG3894,
CG12848, Dr, Ypel, GstD1, Hmgs, Elovl7, stum, Ptp61F, Ste12DOR, PCB, tfc, Fas1, CG32814, CG3021, CG11638, CG33080, bi, alpha-Man-Ia, ATP8B, bip1, kermit, CG16717, DopEcR, Sh, His2A:CG33829,
His2A:CG33826, His2A:CG33823, His2A:CG33820, His2A:CG33817, His2A:CG33814, His2A:CG31618, Dhc16F, CG12605, CG43897, Octbeta2R, dan, CG46308, CG42784, DAAM, Prp16, CG31183, Hers, fuss, Gasp, IA-2, E5, shep, CG15395, cpo, His2A:CG33865,
His2A:CG33862, His2A:CG33850, His2A:CG33847, His2A:CG33844, His2A:CG33841, His2A:CG33838, His2A:CG33835, His2A:CG33832, CG11523, CG13685, Nmdar1, CG43845, wat, Frl, CG13484, CG14421, cert, Pdp1, CG9095, sog, Mlc2, Mctp, Jabba, EcR, CG12024,
Cyp6a8, l(1)G0469, RpS28-like, reb, ec, kmr, SdhBL, Mes2, chrb, rdx, pdgy, CG3544, Gnpat, CG5112, RhoGEF64C, aru, CG9815, Sec23, ckd, Gbs-70E, CG7884, Hr4, dco, lectin-46Ca, numb,
Mi-2, CG31626, Mkp3, RpL22, Tusp, nrv2, jp, Fim, Gdh, foxo, CG33229, Ubi-p63E, sim, Dscam4, Pkd2, Gpdh1, CG4286, CG7896, B-H2, CG42340, CG3918, CG9040, Psc, rt, CG7101,
CG4576, tara, Rab40, CG42258, CG7378, Ca-beta, CG17440, Ace, Nup54, CG43204, mol, eya, Ten-m, Sirt1, DnaJ-H, CG30460, dsd, CAH3, wdp, CG12672, CG32073, ND-B18, hiw, Drep3, Atf3,
CG17636, Spt, CG8243, spoon, dbe, GV1, Gmap, Eip74EF, Wdr62, qtc, CG7296, caup, CG32694, kn, Eip75B, nSyb, Argk1, CG10962, DIP-theta, CG4914, spz, CheB38c, CG31743, His1:CG33804, CG12708,
RhoGAP18B, cyst, CG34162, CG31706, eEF1gamma, Top1, px, hpo, CG6040, CG15120, gogo, CG44245, gcm, CG42240, CG1910, Ntf-2, CG4374, CG14423, CG14422, CG12581, Mnr, Fip1, CG30015, snRNP-U1-70K, vimar,
lectin-46Cb, CG30156, CG17002, CG4496, sdt, Lk6, Ndf, CG42237, CG6231, CG10479, Su(var)2-HP2, Sec61beta, His1:CG33852, His1:CG33807, CG2681, CG33695, muc, betaNACtes4, betaNACtes3, nuf, CAP, lz, Khc-73, hbt, His4:CG33907,
svp, sima, CG3009, egl, CG13560, dgt5, CG14439, Spn27A, CG34310, CG43347, CG31883, gom, bsd, hid, CG14011, msi, CG14451, pcx, melt, CG34325, CG32572, CG1146, side-VIII, sgg, NetA,
CG12818, Bruce, Gbeta13F, CycE, serp, Octalpha2R, CG7110, CG10859, CG2224, CDase, CG10019, Sox14, tey, Cp38, CG31140, chic, mam, CG4660, CG44098, phr, dos, CG11147, CG12164, Nup98-96, mbc,
Kdm2, Dys, Rsf1, REPTOR-BP, cwo, tsh, trr, mRpL16, Exn, Osi19, CG6753, sif, CG32631, CG15365, Ir64a, CG7029, shot, CG2961, Rcd5, CG11593, kay, Kank, Miga, CG18507, Dhc93AB,
CG33181, rib, wnd, Fhos, Irk1, ERp44, CG5151, RpL17, nullo, Oatp74D, CG6333, arm, vig2, TTLL5, CG42449, CG31510, CG7991, Hk, UBL3, dy, CG15914, cnc, tj, fend, CG8545,
CG31223, Adss, CG1440, Or19b, CG32795, TwdlE, Cp7Fa, His2B:CG33876, His2B:CG33874, His2B:CG33872, CG9514, CG1850, Dop1R2, Lsd-2, unc-4, stumps, CG43795, CG14851, mino, Ir25a, grp, bap, Teh2, bnb, Cngl,
aay, ppk29, TyrRII, CG8945, RpL22-like, Rab5, CG5662, CG11444, srl, CG7465, CG15572, Hr39, lawc, CG43366, pHCl-1, CG5541, Vajk2, trh, Phf7, spirit, CG12065, PAN3, luna, CG32462, CG5509,
Pde11, mr, CG3065, CG10904, Cfp1, Aladin, CG14625, ct, fd96Ca, so, cid, CG3842, cbc, Gyg, SerT, Rx, spn-B, ATPsynE, Afti, speck, Pdcd4, fzr2, CG42673, CG32512, CG31952,
CG13272, Nmdar2, Rab32, ced-6, ich, Rip11, Nup35, borr, aust, nord, hwt, CG46468, CG8172, Pc, Ada1-2, Drep2, Svil, kek5, Mct1, TFAM, Mp20, CG5412, CG17600, Hr3, mub,
cpx, Nedd4, red, LRR, disco, Rbp1, mRpL37, CG15005, Glut4EF, Unc-76, CG9003, CG16903, CG44437, HGTX, Cluap1, bond, CG14756, CG46301, CG46321, yuri, ssp3, CG14669, Ttc7, bin3, CG7720,
elB, CG13096, ASPP, h-cup, Sdb, His2B:CG33882, eIF5B, BNIP3, CG32486, CG13689, Oatp30B, Nlg3, yin, ND-13A, CG2930, CG34277, CG31542, CG13055, HisRS, Myo31DF, CG9577, CG6094, sdk, CG13739, Jig,
dpr12, Prp5, CG42541, CG2765, Sgt, BicD, CG14207, Rab27, mei-38, RnpS1, mura, Su(z)2, Nt5b, CG32681, CG13226, Arc1, Trl, RpL7, Ripalpha, CG1572, CG14354, CG13676, CG6891, ss, CG4991,
CG7218, Cbp20, Vsx1, Sarm, Orp8, Lar, CG46244, pros, Hex-A, CG15506, Taf7, Spn, EMC1, CG44325, scyl, KCNQ, Eip93F, CG4617, danr, Capa, Os-C, CD98hc, fon, CG12517, Ype,
ktub, CG1662, fray, CG7694, MsR1, CG5493, CG43658, CG14573, CG14568, heph, CG6959, CG43219, nanos, CG11779, Akap200, CG13064, CG13049, Proc-R, Plc21C, ham, emp, yki, Trim9, Gpat4, bs,
NKCC, CG15754, Snp, kon, CG44249, CG12123, CG11131, Regnase-1, jim, CG12288, CG10257, Camta, Jasper, CG31871, CG15528, Cph, CG11449, CG33144, Sec61gamma, CG12237, CG2614, brun, CG13622, Jhbp12, VAChT,
MAN1, eRF1, Chi, ChAT, rictor, CG9932, SCCRO4, Pex23, CG13012, Awh, CG32679, CG17841, CG14186, Vm26Ac, Edc3, MRP, AGBE, Dyrk2, CG11438, TrissinR, Snx17, CG3655, CG32024, CG13312, Cda5,
sli, CG6739, CG13722, plum, CG30008, Mco1, RpS10b, CG8578, Rbsn-5, PAPLA1, eIF3c, CG4612, CCHa1-R, Brca2, Ets21C, CG6765, pre-mod(mdg4)-V, pre-mod(mdg4)-U, ND-20, esn, zld, Tet, slou, CG15153, spir,
lili, CG34150, mal, CG11710, upSET, Nprl3, Snmp2, Muc91C, f, Lpin, nis, Maf1, Hr83, Dysb, CG14074, CG1233, Cdc5, nAChRalpha1, mamo, tpr, CG11686, Cpr56F, e(r), CCKLR-17D3, CG4198,
Syx4, Es2, Pat1, ftz-f1, Cyp311a1, Cp7Fb, Poxn, betaCOP, CG34217, CG31121, CG11069, bark, Rab26, CG9915, CG31008, pyd, CG10508, NK7.1, pico, CG3788, CG2145, heca, Pi3K68D, Mical, rdgC,
CG30456, prage, Epac, Rgk2, H15, Calx, Sb, tei, tai, His3.3A, eIF2A, CG14036, smo, CG8034, CG17078, Cdc6, fkh, CG8468, CG12769, Tango10, udd, Cul4, row, Cmtr1, CG15375,
CG14220, Dll, CG14131, MYPT-75D, HLH3B, CG6154, SNF4Agamma, pre-mod(mdg4)-AD, CG8960, CG14947, CG42269, Pomp, p130CAS, CG43335, CG10337, SmD3, Oda, HIP-R, aop, RhoGAP19D, regucalcin, Jhbp2, not, Myo10A, Debcl
